Organism: Schizosaccharomyces pombe
Source: Gene Ontology annotations
Aspect: molecular function
Evidence codes: EXP inferred from experiment

Genes annotated directly (1):
- cmp7 (ESCRT III complex subunit): enables, EXP PMID:37783794

GO term: membrane grommet activity
An activity in which a protein, or group of proteins, acts to restrict the size of a fenestration in a membrane or membrane system (i.e. restrict the diameter of a hole in a membrane). An example of this is the molecular function is performed by ESCRT-III proteins at the nuclear envelope of fission yeast during anaphase B.
Identifier: GO:0180024
Parent terms: is a molecular_function
